GO term: extracellular matrix-cell signaling
Species: Xenopus laevis
Database: Gene Ontology annotations
Description: Any process that mediates the transfer of information between the extracellular matrix and a cell.
Identifier: GO:0035426
Synonyms: cell-extracellular matrix signalling; extracellular matrix-cell signalling
Parent terms: is a cell communication; is a signaling
Aspect: biological process
Evidence codes: ISO sequence orthology

Genes annotated directly (1):
- fzd4.S (frizzled class receptor 4 S homeolog): acts upstream of or within, ISO PMID:11044615
